# N-acylneuraminate-9-phosphate synthase activity

Organism: Sus scrofa
Source: Gene Ontology annotations
Aspect: molecular function
Evidence codes: IBA biological aspect of ancestor; IEA electronic annotation

Catalysis of the reaction: H2O + phosphoenolpyruvate + N-acyl-D-mannosamine 6-phosphate = phosphate + N-acylneuraminate 9-phosphate.

Genes annotated directly (1):
- NANS (N-acetylneuraminate synthase): enables, IEA; IBA

Identifier: GO:0047444
Synonyms: N-acetylneuraminic acid phosphate synthase activity
Parent terms: is a transferase activity, transferring alkyl or aryl (other than methyl) groups
